# negative regulation of cytoplasmic translational initiation

Organism: Candidozyma auris
Source: Gene Ontology annotations
Aspect: biological process
Evidence codes: IEA electronic annotation

Any process that stops, prevents or reduces the frequency, rate or extent of cytoplasmic translational initiation.

Genes annotated directly (2):
- B9J08_005412: acts upstream of or within, IEA
- B9J08_003589: acts upstream of or within, IEA

Further genes annotated to more specific terms (2):
B9J08_002124, B9J08_004369

Identifier: GO:1904689
Synonyms: down regulation of cytoplasmic translational initiation; down-regulation of cytoplasmic translational initiation; downregulation of cytoplasmic translational initiation
Parent terms: is a negative regulation of translational initiation; is a regulation of cytoplasmic translational initiation
Regulates: negatively regulates cytoplasmic translational initiation
Child terms with annotated genes: negative regulation of cytoplasmic translational initiation in response to stress (3)
